Organism: Homo sapiens
Source: Harmonizome dataset HMDB Metabolites of Enzymes
Set type: metabolite
Association: protein-metabolite associations by manual literature curation
Measurement: association by literature curation

Genes (60):
- ATP8B3 (ATPase phospholipid transporting 8B3)
- CDS2 (CDP-diacylglycerol synthase 2)
- DGKI (diacylglycerol kinase iota)
- AGPAT2 (1-acylglycerol-3-phosphate O-acyltransferase 2)
- PDE4D (phosphodiesterase 4D)
- ACAP1 (ArfGAP with coiled-coil, ankyrin repeat and PH domains 1)
- PLD2 (phospholipase D2)
- NAPEPLD (N-acyl phosphatidylethanolamine phospholipase D)
- DDHD1 (DDHD domain containing 1)
- DGKG (diacylglycerol kinase gamma)
- PLPP2 (phospholipid phosphatase 2)
- ATP11C (ATPase phospholipid transporting 11C (ATP11C blood group))
- ATP10D (ATPase phospholipid transporting 10D (putative))
- RAB11FIP2 (RAB11 family interacting protein 2)
- PLPP5 (phospholipid phosphatase 5)
- AGPAT3 (1-acylglycerol-3-phosphate O-acyltransferase 3)
- PLPP4 (phospholipid phosphatase 4)
- PLTP (phospholipid transfer protein)
- ATP9A (ATPase phospholipid transporting 9A)
- DGKH (diacylglycerol kinase eta)
- LCLAT1 (lysocardiolipin acyltransferase 1)
- CDS1 (CDP-diacylglycerol synthase 1)
- ACAP2 (ArfGAP with coiled-coil, ankyrin repeat and PH domains 2)
- AGAP1 (ArfGAP with GTPase domain, ankyrin repeat and PH domain 1)
- DGKD (diacylglycerol kinase delta)
- AGK (acylglycerol kinase)
- AGAP2 (ArfGAP with GTPase domain, ankyrin repeat and PH domain 2)
- GPLD1 (glycosylphosphatidylinositol specific phospholipase D1)
- LIPI (lipase I)
- AGPAT4 (1-acylglycerol-3-phosphate O-acyltransferase 4)
- OSBPL2 (oxysterol binding protein like 2)
- ATP10B (ATPase phospholipid transporting 10B (putative))
- ATP8B4 (ATPase phospholipid transporting 8B4 (putative))
- AGPAT5 (1-acylglycerol-3-phosphate O-acyltransferase 5)
- PLPP1 (phospholipid phosphatase 1)
- PLPPR4 (phospholipid phosphatase related 4)
- ATP11A (ATPase phospholipid transporting 11A)
- DGKB (diacylglycerol kinase beta)
- DDHD2 (DDHD domain containing 2)
- ATP8A2 (ATPase phospholipid transporting 8A2)
- LIPH (lipase H)
- MOGAT2 (monoacylglycerol O-acyltransferase 2)
- PLPPR5 (phospholipid phosphatase related 5)
- PLPP6 (phospholipid phosphatase 6)
- DGKA (diacylglycerol kinase alpha)
- ATP8B2 (ATPase phospholipid transporting 8B2)
- PLCD3 (phospholipase C delta 3)
- GPAT4 (glycerol-3-phosphate acyltransferase 4)
- DGKQ (diacylglycerol kinase theta)
- DGKZ (diacylglycerol kinase zeta)
- DGKE (diacylglycerol kinase epsilon)
- AGPAT1 (1-acylglycerol-3-phosphate O-acyltransferase 1)
- OSBPL1A (oxysterol binding protein like 1A)
- ATP8A1 (ATPase phospholipid transporting 8A1)
- DGKK (diacylglycerol kinase kappa)
- PLPP3 (phospholipid phosphatase 3)
- ATP11B (ATPase phospholipid transporting 11B (putative))
- ATP10A (ATPase phospholipid transporting 10A (putative))
- ATP8B1 (ATPase phospholipid transporting 8B1)
- PLPP7 (phospholipid phosphatase 7 (inactive))

Gene list: PA(18:1(11Z)/18:1(9Z))
Link: http://www.hmdb.ca/metabolites/HMDB07863
